Compounds and their targets, Probes & Drugs
Organism: Homo sapiens

P16D: ABL1 (cellular pActivity 7.7); BCR (cellular pActivity 7.7)
IMA-6-2-2-6-VHL: ABL1 (cellular pActivity 7.7); BCR (cellular pActivity 7.7)
IMA-6-2-2-CRBN: ABL1 (cellular pActivity 7.74); BCR (cellular pActivity 7.74)
PD172755: ABL1 (cellular pActivity 7.74); BCR (cellular pActivity 7.74)
PD142703: ABL1 (cellular pActivity 7.75); BCR (cellular pActivity 7.75)
PD172754: ABL1 (cellular pActivity 7.76); BCR (cellular pActivity 7.76)
IMA-6-2-2-2-2-2-2-CRBN: ABL1 (cellular pActivity 7.8); BCR (cellular pActivity 7.8)
PD172763: ABL1 (cellular pActivity 7.95); BCR (cellular pActivity 7.95)
PD172771: ABL1 (cellular pActivity 7.95); BCR (cellular pActivity 7.95)
PD172759: ABL1 (cellular pActivity 7.96); BCR (cellular pActivity 7.96)
PD172757: ABL1 (cellular pActivity 7.97); BCR (cellular pActivity 7.97)
P22D: ABL1 (cellular pActivity 8.0); BCR (cellular pActivity 8.0)
PD142707: ABL1 (cellular pActivity 8.0); BCR (cellular pActivity 8.0)
PD172762: ABL1 (cellular pActivity 8.0); BCR (cellular pActivity 8.0)
PD172770: ABL1 (cellular pActivity 8.0); BCR (cellular pActivity 8.0)
PD172760: ABL1 (cellular pActivity 8.05); BCR (cellular pActivity 8.05)
PD172767: ABL1 (cellular pActivity 8.05); BCR (cellular pActivity 8.05)
PD172753: ABL1 (cellular pActivity 8.06); BCR (cellular pActivity 8.06)
PD172758: ABL1 (cellular pActivity 8.11); BCR (cellular pActivity 8.11)
IMA-6-2-2-2-2-2-2-VHL: ABL1 (cellular pActivity 8.12); BCR (cellular pActivity 8.12)
PD172761: ABL1 (cellular pActivity 8.25); BCR (cellular pActivity 8.25)
PD172768: ABL1 (cellular pActivity 8.57); BCR (cellular pActivity 8.57)
PD172769: ABL1 (cellular pActivity 8.57); BCR (cellular pActivity 8.57)
BOS-6-5-6-VHL: ABL1 (cellular pActivity 8.58); BCR (cellular pActivity 8.58)
SNIPER(ABL)-39: ABL1 (cellular pActivity 8.64); BCR (cellular pActivity 8.64)
DAS-6-5-6-VHL: ABL1 (cellular pActivity 8.74); BCR (cellular pActivity 8.74)
BOS-6-5-6-CRBN: ABL1 (cellular pActivity 8.76); BCR (cellular pActivity 8.76)
DAS-6-5-6-CRBN: ABL1 (cellular pActivity 8.87); BCR (cellular pActivity 8.87)
BOS-6-2-2-6-VHL: ABL1 (cellular pActivity 9.02); BCR (cellular pActivity 9.02)
DAS-6-2-2-CRBN: ABL1 (cellular pActivity 9.64); BCR (cellular pActivity 9.64)
PD172766: ABL1 (cellular pActivity 9.74); BCR (cellular pActivity 9.74)
GNF-5: ABL1 (inhibitor; biochemical pActivity 6.66; cellular pActivity 6.66); BCR (cellular pActivity 6.6)
BO1: ABL1 (inhibitor; biochemical pActivity 7.18); SRC (biochemical pActivity 6.36)
compound 33a [PMID: 35944901]: ABL1 (inhibitor; biochemical pActivity 7.53; cellular pActivity 7.36)
relcobatinib: ABL1 (inhibitor; biochemical pActivity 7.63)
vodobatinib: ABL1 (inhibitor; biochemical pActivity 8.15; drug target); BCR (cellular pActivity 9.05)
meribatinib: ABL1 (inhibitor; biochemical pActivity 8.74)
PMID23441572C24: ABL1 (inhibitor; biochemical pActivity 9.3); ABL2 (inhibitor; biochemical pActivity 8.85); MAPK14 (biochemical pActivity 7.37)
vamotinib: ABL1 (inhibitor; biochemical pActivity 9.31)
embibatinib: ABL1 (inhibitor; biochemical pActivity 9.42; cellular pActivity 9.42)
